Relations of Homo sapiens GRM3 in curated interaction databases, through Pathway Commons

GRM3 interacts with CALM1 (HPRD) [PMID 15494036]; CALM2 (HPRD) [PMID 15494036]; CALM3 (HPRD) [PMID 15494036]; GRIP1 (BioGRID) [PMID 11891216]; NHERF1 (BioGRID) [PMID 28392297]; NHERF2 (BioGRID) [PMID 28392297]; PICK1 (BioGRID/HPRD) [PMID 11891216]; PPM1A (BioGRID/HPRD) [PMID 14663150]; SDCBP (BioGRID/HPRD) [PMID 11891216]; SMC1A (IntAct/BioGRID) [PMID 30021884]; TAMALIN (HPRD) [PMID 11850456].
GRM3 is in a complex with GRM4 (CORUM) [PMID 20826542]; GRM7 (CORUM) [PMID 20826542]; GRM8 (CORUM) [PMID 20826542].